Set: Positive Regulation of Vascular Associated Smooth Muscle Cell Migration (GO:1904754)
Species: Homo sapiens
Database: Enrichr library GO Biological Process 2026
Set type: genes annotated to a Gene Ontology biological process
Resource: http://www.geneontology.org/

Genes (9):
DOCK5, DOCK4, NR4A3, PDGFB, FGF9, XBP1, IGFBP5, DOCK7, ADAMTS1
